GO term: fibroblast proliferation
Species: Mus musculus
Database: Gene Ontology annotations
Description: The multiplication or reproduction of fibroblast cells, resulting in the expansion of the fibroblast population.
Identifier: GO:0048144
Parent terms: is a cell population proliferation
Aspect: biological process
Evidence codes: IGI genetic interaction; IMP mutant phenotype; ISO sequence orthology

Genes annotated directly (13):
- Agt (angiotensinogen): involved in, ISO
- Cdkn1a (cyclin dependent kinase inhibitor 1A): acts upstream of or within, IGI with Kdm8 (occurs in embryo) PMID:26334721
- Kcnj8 (potassium inwardly-rectifying channel, subfamily J, member 8): acts upstream of or within, IGI with Abcc9 PMID:19166858
- Zfp469 (zinc finger protein 469): acts upstream of or within, IMP (occurs in keratocyte) PMID:34368841
- Sp2 (Sp2 transcription factor): acts upstream of or within, IMP PMID:20221402
- Abcc9 (ATP-binding cassette, sub-family C member 9): acts upstream of or within, IGI with Kcnj8 PMID:19166858
- Col3a1 (collagen, type III, alpha 1): involved in, IMP (occurs in dermis) PMID:17960558
- Ednra (endothelin receptor type A): involved in, ISO
- Kdm8 (lysine (K)-specific demethylase 8): acts upstream of or within, IGI with Cdkn1a (occurs in embryo) PMID:26334721; IGI with Trp53 (occurs in embryo) PMID:26334721; IMP (occurs in embryo) PMID:26334721
- BC004004 (cDNA sequence BC004004): acts upstream of or within, IMP PMID:35820707
- Meox2 (mesenchyme homeobox 2): involved in, ISO
- Fam114a1 (family with sequence similarity 114, member A1): acts upstream of or within, IMP PMID:35671117
- Trp53 (transformation related protein 53): acts upstream of or within, IGI with Kdm8 PMID:26334721
